Organism: Xenopus tropicalis
Source: Gene Ontology annotations
Aspect: biological process
Evidence codes: IBA biological aspect of ancestor; IEA electronic annotation

Genes annotated directly (4):
- iho1 (interactor of HORMAD1 1): acts upstream of or within, IEA | involved in, IBA
- mei4 (meiosis-specific 4 homolog (S. cerevisiae)): acts upstream of or within, IEA | involved in, IBA
- mre11 (MRE11 homolog, double strand break repair nuclease): involved in, IBA
- spo11 (SPO11 initiator of meiotic double strand breaks): acts upstream of or within, IEA | involved in, IBA

GO term: meiotic DNA double-strand break formation
The cell cycle process in which double-strand breaks are generated at defined hotspots throughout the genome during meiosis I. This results in the initiation of meiotic recombination.
Identifier: GO:0042138
Parent terms: is a DNA metabolic process; is a meiosis I cell cycle process
